Organism: Caenorhabditis elegans
Source: WormEnrichr library GO Biological Process AutoRIF Predicted zscore
Set type: genes predicted for the term from their co-expression with genes already linked to it

Genes (200):
C27H6.8, rpb-10, dpy-30, F38B7.3, rpb-7, ZK484.3, arf-1, snap-1, asd-1, flcn-1, rnp-1, mbk-2, C14C11.7, slrp-1, F48C1.5, sao-1, taf-10, lpl-1, F53F10.8, W03F8.4, cgp-1, dlc-1, mag-1, flwr-1, C27F2.4,
atg-18, F46H5.2, T23F2.5, nxt-1, gsp-1, dct-1, atp-3, atp-4, adbp-1, Y54G11A.9, lgg-2, F54B11.5, Y54E10BL.3, eak-7, let-767, K03H1.7, zipt-9, F54E7.9, trpp-5, htz-1, snr-7, rer-1, natc-3, sec-11, ubc-13,
sam-4, Y66D12A.21, unc-108, gsp-2, snb-1, mxl-1, lin-26, trpp-1, let-60, ndub-2, lsy-22, arx-3, Y39A3CL.3, W09B6.4, T01C3.2, cmd-1, B0546.4, mpk-1, rib-2, cap-2, rbx-1, W09G3.8, D2024.5, lap-2, cpsf-4,
lig-4, F58B3.6, otub-1, nhj-1, isp-1, ubc-18, hsb-1, pfd-2, plp-1, atp-5, Y39A1A.3, cap-1, jamp-1, sec-61.G, snr-6, F25G6.8, sqv-3, tram-1, rpb-6, cks-1, trx-2, spcs-2, tag-120, let-70, pph-6,
vdac-1, Y69A2AR.28, idha-1, Y74C10AL.2, T28D9.1, tag-321, snr-1, F13H10.8, atg-5, dss-1, W02D3.4, C53D5.5, taf-13, nfyb-1, pqn-53, K03H1.13, his-72, D1007.4, sftb-6, Y48A6B.3, dyrb-1, epn-1, arl-8, ceh-21, cox-7C,
mdt-28, rsp-3, ZK632.10, let-607, pdcd-2, ags-3, mdt-10, T23G11.7, F49C12.11, mif-3, dylt-1, anat-1, cdc-42, ndua-13, prx-14, lsm-3, tin-10, lido-9, goa-1, Y65B4BL.7, gmeb-1, kdp-1, cox-5B, Y106G6H.8, cdc-73,
rpl-41.1, F22B5.10, ced-10, saps-1, rpb-5, Y37E11AM.2, fkb-2, snr-5, rsp-4, sek-3, nuaf-6, arv-1, ubc-16, arx-6, K04G2.4, tmem-258, cfim-1, arx-7, snpn-1, dnc-6, mlc-5, copz-1, fkb-1, Y57G11C.33, rbm-22,
sedl-1, emg-1, praf-3, cni-1, cox-4, Y57A10A.29, C02F5.13, Y111B2A.2, ZK856.11, fdx-2, snr-4, F52D10.2, fnta-1, rsp-6, F45H10.2, ubc-9, cox-5A, Y87G2A.18, ced-6, aho-3, C47B2.2, rnf-5, unc-50, dib-1, elof-1

Gene list: ribosomal small subunit biogenesis (GO:0042274)
